insulin-like growth factor receptor binding
Danio rerio, Gene Ontology annotations

Binding to an insulin-like growth factor receptor.

Identifier: GO:0005159
Synonyms: IGF receptor binding
Parent terms: is a signaling receptor binding
Aspect: molecular function
Evidence codes: IDA direct assay; IPI physical interaction

Genes annotated directly (2):
- igf3 (insulin-like growth factor 3): enables, IDA PMID:19759899
- igf1 (insulin like growth factor 1): enables, IPI with igf1ra PMID:11956169; IDA PMID:19759899
